# SELENOH

Organism: Homo sapiens
Source: miEAA, miRTarBase mature

microRNAs (12):
- hsa-miR-7977
- hsa-miR-3650
- hsa-miR-4433a-3p
- hsa-miR-4768-3p
- hsa-miR-512-5p
- hsa-miR-6804-3p
- hsa-miR-4679
- hsa-miR-1-3p
- hsa-miR-5690
- hsa-miR-500a-3p
- hsa-miR-3664-3p
- hsa-miR-510-5p
